# mmu-miR-221

Organism: Mus musculus
Source: Enrichr library TargetScan microRNA 2017
Set type: predicted targets of a microRNA
Resource: http://www.targetscan.org/

Genes (1945):
Ifna4, Gng2, KIAA0368, Atad2b, Btbd3, Syngr3, Epha8, Ppard, Fbxl18, Mcm4, Sox7, Nfat5, Fos, Nr2f2, Birc7, Entpd7, Enah, Vkorc1l1, Atp6v1b2, Zfp385a, Arfip1, Mbnl3, Kpna4, C18ORF25, Nalf1,
Sec62, Emb, ZNF862, Ankrd28, Kctd2, Ptgr3, Kcnk15, Gpr155, Myoc, Crisp1, Fsd1l, Gbp2, Man1a2, Fndc3b, Sdad1, Stk38l, Nrk, Ankrd13b, Gria4, Poglut1, Vps39, E2f1, Vsir, Gbe1, Nkx3-2,
Csnk1g1, Cep350, C5ORF63, Dnajc5, Hectd2, Grid1, Gria3, Adar, Stard13, Tdrkh, Plat, Cttnbp2nl, Rprd1a, Ubxn2b, Kcnip4, Hoxc10, Gabra1, Dazap2, Atxn10, KIAA0408, Cx3cr1, Pogz, Zbtb38, Phf24, Camkk1,
Pgk1, Gpbp1, Zkscan8, Aldh7a1, Ube2w, Kmt2a, Cntln, Fmnl3, Pag1, Tiparp, Dab2ip, Cd164, Mbp, Uvrag, Corin, Tmem132c, Sema3d, Jrk, Capn5, SCD5, Syncrip, CXORF56, Fgf14, Rrn3, Dr1,
Nfxl1, Agxt, Srsf10, Tmem41b, Pole3, Jag1, Eif3j1, Exoc8, Ywhag, Wscd1, Rab1a, Lgi2, Atosa, Gpr63, Cpsf6, Kcnc1, Sbk1, Cmtm4, Sun2, Zfp30, C7ORF69, Socs1, Scrn1, Borcs6, Cep57,
Fam169a, Nnt, Zfp341, Slc13a3, Zfp512b, Adcy1, Runx2, Pank1, Pck1, Trim36, Mst1r, Ano5, Axin2, Klf10, Wasf2, Stk35, Filip1, Dsg3, Vps8, Ajap1, Slc11a2, Trmt10c, Kcnq5, Cpsf7, Limch1,
Mbtps2, Insig1, Neurl1b, Wdr33, Eif4e3, Wdr36, Mib1, Cdkn1c, Cish, Anp32a, Gnl1, Trim7, Slc5a7, Bmf, Hoxd1, Scai, Ank, Zbtb6, Pgm3, Nedd1, Chm, Tnrc6c, Ajuba, Topbp1, Sppl3,
Prune1, Prok2, Prrg1, Lsm14a, Dctn5, Ret, Syne2, ZNF236, Zdhhc2, Tulp4, Crebrf, Tanc2, Iqgap2, Zc3hc1, Uhmk1, SPATA31A3, Unc13d, Tgfb1i1, Ikzf3, Mpig6b, Cnn3, Cdk10, Mgat4a, Mcts1, Stmn3,
Sec63, Ppp6c, Palld, Aak1, Pm20d2, Abhd3, Cul5, S100pbp, Acap2, Shpk, Txnrd3, Zscan29, Sh3pxd2b, Mtmr11, Mstn, Kansl1, Slc6a1, Vmac, Slc6a6, Klhl1, Psme3, Tbc1d5, Zhx1, Tram2, Avil,
Sh3kbp1, Mturn, Usp7, Amot, Gpm6a, Crocc, Gjb5, Trps1, Casz1, Cobl, Ahrr, Btg2, Nfkbil1, Cnksr3, Elavl2, Cmtm6, Cc2d1b, Zfp36l2, Bhlhe40, Zranb1, Rrm2b, Clvs1, Vav3, Jsrp1, Get1,
Dnajc21, Prr5l, Gabra2, Pafah1b1, Rfx7, Mavs, Prcd, Svep1, Helz2, Ccnj, Pcdha10, Aph1b, Pdk3, Ddx6, Slc39a6, C2cd2, Zic4, Serbp1, Chst3, Ccr6, Mpo, Frmpd4, Lratd2, G3bp1, Kdelr3,
Prdm2, Doc2a, Nptx2, Fndc3a, Ube2ql1, Myoz3, C16ORF45, Fam222b, Cxadr, Pabir3, Cpeb4, Nup50, Nt5c3b, Slc7a2, Pcdha7, Scamp5, Bcl2l11, Itga2, Cggbp1, Rnd2, Ms4a7, Gng12, Vhl, Ikzf4, Vapb,
C1ORF87, Gja1, Atp2b2, Bpnt2, Pcdhac2, Dgkq, Rapgef6, Usp31, Ogfod2, Shmt1, C6ORF89, Wdr37, Tlk1, Hif3a, Mapkapk3, Snx4, Gngt2, Dcun1d1, Rdx, Kctd16, Smpd3, Pars2, Gal3st4, Dmxl1, Usp33,
Mark1, Nufip2, Fam13a, St13, Fam168b, Creb5, Rasa3, Tmod3, Rbmxl1, Jph2, Hnrnpa3, N4bp2l2, Agbl5, Fnip2, Ddx3y, Il17re, Tmx4, Srsf2, Meis2, Atp13a3, Mb, Mtch2, Fbxl3, Ptbp3, Glyatl3,
Zfp711, Snx18, Rbm44, Lin28b, Pcdh19, Adarb1, Chd8, Zfp148, Chsy1, Nsmce4a, Pbx3, Gcnt2, Lmod1, Trp73, Smyd4, Fam3c, Fbxo28, Rapgef1, Fgf13, Tgfa, Med13, Chmp4b, Zbtb5, Tet2, Fbxo41,
Rassf2, Ankrd54, Exoc2, Tvp23b, Hook1, Ube2j1, Btn1a1, Pcdh20, Kcnmb4, Usp45, Phf21b, Eml6, Chd7, Recql5, Ambn, Spats2l, Tet3, Fut9, Add3, Slc39a9, Gpm6b, Atp10d, Mier3, Sntb2, Paip1,
Cit, Abi2, Canx, Pias3, Cbll1, Zscan26, Eya4, Taf2, Med12l, Agpat5, Lhfpl2, Tbc1d24, Foxp2, Usf3, Zfp319, Tlnrd1, Pik3c2a, Ptgir, Mcur1, Tmem108, Rprd1b, Igf2bp2, Sepsecs, Sh3glb1, Tbc1d4,
Anks4b, Chd2, Zfp91, Plaat5, Usp27x, Hspa13, Slc13a1, Ccdc71l, Slc25a37, Wdr26, Sv2b, Caprin2, Slc22a13, Igf1, Kif1a, Frs2, Mpzl1, Hmbox1, Zmym4, Faxc, Ccdc85c, Arhgap42, Vav2, Baz2a, Rbm8a,
Unc13c, Slc35f2, Igfbp7, Pxmp4, Lztr1, Etv1, Vangl1, Fam114a2, Kash5, Fgf9, Limd2, Itgb3, B3gnt9, Agtr1a, Enox1, Adgrf5, Kpna1, Ino80, Lrrc58, Slc4a7, Wfdc1, Mcc, Plekhg1, C16ORF52, Map9,
Hus1, KIAA1324L, Stx2, Tmf1, Rfx6, Pou4f2, Enpp4, Wdr47, Dpp8, Saxo6, Fgl2, Nid1, Gpr180, Lrrc8b, Dnaaf5, Gk5, Amer2, Clic5, ZNF213, Efr3b, Ubl3, Dnajc3, Pdia6, Clk2, Lhx8,
Acacb, Pcdh10, TVP23C, Rufy3, Ubl4a, Srprb, Zfp410, Prmt3, Bcl11b, Aadacl3, Poll, Casp8ap2, Cep55, Ankrd17, Ap3m1, Pcdha9, Il18r1, Rcor1, Ppp2r2a, Nrxn1, Abhd13, Pde4d, Tcf24, Tmem129, Cd59a,
Npr3, Kalrn, Rps6ka6, Esr1, Myorg, Fermt2, Dkk2, Rreb1, Ypel3, Dio2, Tbcd, Cdk8, Il17rd, Arhgef10, Frem2, Hycc1, Map3k13, Klf3, Zdhhc3, Mapda, Rab3gap1, Rgs5, Map3k10, Sema3e, Cpped1,
Dnajb2, Mmd2, POM121C, Ereg, Taf4, Slc46a3, Impa1, Runx1t1, Atl2, Ets2, Tyw5, Heph, Cpxm2, Rev1, Il1rn, Tpx2, ZNF197, Slc2a12, Cables1, Epm2aip1, Tex15, Tmem64, Zfp706, Snx27, Slc25a36,
Col20a1, Myt1l, Gpr22, Ank2, Mdm4, Aqp1, Arl4a, Myog, Cdhr1, Rpp14, Angptl2, Trim32, Plrg1, Slc35f1, Nell1, Grem1, Atad1, Rnf186, Ankib1, Sfmbt2, Stard7, Lclat1, Foxo4, Ctc1, Nudcd3,
Cav1, Myo5a, Pde12, Tmem65, Ranbp2, Arih2, Rps6ka3, Zfp704, Trem1, Stxbp5, Cramp1, Zfhx3, Mbd1, Ferry3, Kpnb1, Lmbr1l, Cfap161, Pcdha8, Dnajc12, Poc1b, Msl3, Stx17, Slc37a3, SLCO1A2, Dbnl,
Nrg1, Thsd7a, ATP5J2-PTCD1, Pdik1l, Slitrk5, Arid5b, Papss2, Tmcc3, Slc30a6, Btbd19, C1ORF21, Atp6v1c1, Wasl, Klhdc10, KIAA1211, Eaf1, Pcdha6, Iqce, Ganc, Slc6a2, Adam11, Tnks, Zfp629, Tnfaip1, Dlc1,
Gfod2, Tenm1, Uba1, Arl6ip1, Trib2, Syt1, Rbm15b, Fsip1, Calml4, Gas2, Grik3, Uap1l1, Nrxn3, Tpbg, Dsel, Psmf1, Rph3a, Pex19, Smad4, Rhob, Ppil4, Paip2, Msantd1, Zfp365, Fryl,
Creg2, Srsf7, Fkbp14, Psma2, Tmem236, SPATA31A6, Fzd4, Upf3b, Sec22c, Rimbp2, Usp6nl, Mylip, Dnal1, Pcdhb16, C3ORF70, Nanos1, Cadm2, Dpy19l1, Fundc2, Ttc3, Sec31b, Kmt2c, Tmem151b, Plpp3, Vamp4,
Gapvd1, Msl2, Slc22a3, Mbnl1, Mex3a, Marcks, Tmem132d, Cpne8, Pakap, Dcx, Cd34, Pdp2, Tmem51, Synm, Smarca5, Dhcr7, Ryr2, Naa25, Stam2, Ppm1f, Papola, Slc5a3, Rims3, Nrcam, Osmr,
Slc36a1, Rora, Rasgrp1, ISY1-RAB43, Eml1, Slc35a3, Dcaf12, Pus1, Slc26a2, Rbfox1, Lrrc8d, Lancl1, Sanbr, Neto2, Pygo2, Ipo7, Pou6f1, Efcab14, Pdgfa, Themis, Cybrd1, Map7d3, Kcnh8, Sestd1, C6ORF106,
Gng5, Papss1, Trappc4, Dhx33, Ca2, Dchs2, Bach1, H2bc21, Ubp1, Qki, Cd226, Bcat1, Gnai2, Dnaja2, Eif1ax, Adamts17, Taok1, Slc38a1, Ankhd1, Sec23a, Kcnj6, Cbfb, Ccdc175, Alkbh5, Nup58,
Wnk3, Luc7l3, Fkbp1a, Ptprz1, Prkaa2, Mcf2, Rab3b, Stox2, Sgpp2, Ctsl, Msrb3, Atp6v0d1, Plekhm3, Nap1l4, Pcdha12, Ptger3, Nuak1, Gna12, Mdfic, Plekhb2, Zdhhc21, Gab1, Zmym2, Asph, Esam,
Myo10, Tmod2, Tmem79, Pcdha5, TMEM155, Laptm4b, Myo1f, Tm4sf4, Eppin, Vgll3, Emx2, Tmem127, Cavin2, Ythdc1, Ccdc93, Sparcl1, Cabp7, Igdcc4, Reep5, Thrb, Acvr1c, Sap30l, Tsfm, Usp36, Cdc42se1,
Ago4, Aebp2, Celf1, Thap6, Mmab, Dynlt5, Clint1, Hps5, Dlx1, Mcemp1, Spag16, Yod1, Dgke, Golga3, Ccdc50, Gucy1a1, Rnf4, Lsr, Psd3, Armc2, Lhx9, Prpf38b, Rnf185, Hoxa7, Bend4,
Map2, Mgrn1, Slc25a21, Gca, Rgs6, Taf1, Slc16a6, Asb8, Il1rl1, Ulk1, Sh2b3, Tmem218, Ahnak, Kif26a, Dnajc14, Tmem120b, U2surp, C6, Naa40, Bclaf1, Zxda, ZNF25, Slc25a13, Zbtb1, Sema4d,
Rnf13, Scn11a, Spo11, Otulin, Opa1, Zfp652, Shc3, Zdhhc18, Prkce, Elovl2, Brwd3, Nox4, Spock1, Grhl2, Vezf1, ANGPTL5, Slc8a1, Zscan18, Dmrt3, Lrp3, Abl2, Fbxo30, Reln, Ppm1d, Hs6st1,
Acsl4, Cbl, Dennd1b, Elmo1, Dpysl5, Amph, Tnpo1, Tph2, Slc15a4, Dcaf5, Cpne5, Cbx7, Sox6, Traf6, Bcl2l10, Tle3, Napb, Rbm18, Gmfb, Fbxo10, Polg, Prps1, Arl2bp, Irx5, Fn3krp,
Ak2, Tmem200b, Slc25a29, Fam163a, Dpysl3, Hcn3, Bet1l, Spast, Extl3, Pomt2, ZNF783, Abcc5, CYHR1, Bub3, Socs4, Gnai3, Cnot2, Sc5d, Kitl, Zeb2, Fgf5, Natd1, Osbpl7, Pcsk1n, Atrnl1,
Tor1aip1, Rmnd5a, Ptbp2, Klhl18, Osbpl3, Prpf4b, FUT10, Cd4, Ppp1r15b, Hcfc1, Qser1, B4galt1, Nfasc, Gzf1, Rbm12, C6ORF62, Ralgapa2, Errfi1, Igsf8, Tmem185a, Zbtb21, Oxr1, Wfdc3, Nab1, Lrch4,
Las1l, Tsc22d4, Ina, Megf9, Elmod2, Sox1, Gnb3, Nubpl, Nipal4, Zcchc14, WASHC2C, Sh3bp2, Tcf4, Tfrc, Fam107b, Cd2ap, Trarg1, Dlg1, Capstert, Bnip3, Pfkfb1, Sirt3, Ubiad1, Zfp618, Agps,
Trim15, Myo9b, Cpd, Nyap2, Map3k7, SLC35E2B, Crhbp, Trpm7, Itga3, Nipbl, Prex1, Marchf1, C14ORF119, Btbd7, Osbpl6, Nfatc3, Cpb2, Phf21a, Akap6, Trim39, Cyth4, Cnot6l, Arl3, Mcm9, Smap1,
Kras, Ackr3, Dido1, Sqstm1, C18ORF63, Ndfip2, Gpd2, Myo6, Otud1, Tdg, Gramd4, C15ORF61, Pggt1b, Zfp326, Ralgapa1, Spopl, Clca2, Galnt18, Lifr, Ptx3, Zmym6, Tacc1, Bcorl1, Trim66, Dennd4b,
Serpinb2, Iyd, Stk24, Prlr, Map1b, Polr3h, Ubn2, Meis1, Rtf1, Trp53inp1, Ap3b2, Chfr, Mxd4, Zfp654, Tgfbr1, Pex5, Rfxap, Gab2, Lims2, CHURC1-FNTB, Itih5, Armcx1, C16ORF92, Armcx3, Pole4,
Gtf2b, Foxn2, Pgr, Pter, Apbb2, Angpt1, Wbp2nl, Psmb11, Fam53b, Uprt, Rnf32, Etv3, Slc9a4, Rab31, ZNF3, Baz2b, Psap, Pcdhac1, Txndc16, Plekha2, Mxd1, Sh3tc2, Camk2b, F5, Gramd2b,
Shtn1, Dram1, Mid2, Trib1, Mospd1, Nr4a3, Erich3, Myb, Gfra1, Lnx1, Pgap1, Kank4, Snf8, Aadat, C1ORF50, Jade2, Cep70, Tinf2, Tmem165, Fbn2, Npc1, Nicn1, Reps2, St8sia2, Bdnf,
Slc25a15, Lgals8, Itprid1, Gnb4, Ppm1h, Aff2, Elf5, Cxcl12, Hspa12a, Lgi3, Mapk6, Lox, Nek1, Secisbp2, Arhgef7, Gfod1, Fam174b, Glis3, Brca1, Satb1, Ggcx, Pcdha3, Gtf3c3, Epb41l4b, Brap,
Sncb, Ubxn7, Tpsg1, Klc1, Lrfn2, Ksr1, Il6ra, Sema3b, C1ORF198, Kcnn3, Actr8, Tbx15, Zbtb33, Slc1a2, Asb7, Golph3l, Snph, Spag17, Akirin2, Tmem25, Mapk10, Tpd52, Rsbn1l, Bend6, Wwc2,
Cdkn1b, Aass, Tll1, Sptssa, Phc2, Nlk, Erbb4, Foxp4, Mtcl3, Setd7, Tmem229b, Ndufb3, Foxo3, Gabra4, Clvs2, Sfxn5, Ptcd1, Trim58, Ifna2, Clasp2, Arfgef2, Ubfd1, Pcgf5, Fat2, Ammecr1l,
Rimkla, Oprl1, Bmp6, Sgip1, Ehd4, Stmn1, Map3k2, Ermp1, Fstl5, Denr, Aqp3, Chst11, Cys1, Slc15a5, Dennd5b, Opa3, Rtl6, Clmn, Zbtb41, Lemd2, C15ORF41, Atxn7l1, Tbc1d22b, Ppargc1a, Atxn7,
Pigk, Csrnp3, Tcf7l2, Kctd12, Per2, Gpr83, Arf4, Prkab2, Kctd5, Ogdhl, Trank1, Ntf3, Tafa4, Fntb, Hmgb3, Tprg1, Zfp385b, Ccm2, Tfap2c, Lcor, Chaf1b, Plag1, Cdkl4, Slitrk4, Phip,
Rims1, Ehd1, Lmx1a, Knstrn, Plxna2, Txnrd1, Tmem43, Stx1b, Mcl1, Ttc4, Vta1, Rcbtb2, TP53BP2, Bptf, St6gal2, Rassf8, Tm9sf3, Ttc39c, Cyp1b1, Il22ra1, Kpna2, Fastkd2, Megf11, St8sia4, C6ORF132,
Nt5e, Shroom1, Cnih3, Eya3, Hmgxb4, Syngr1, Plekha6, Nptx1, Map3k14, Srp9, Pkd2, Pom121, Ammecr1, Sirpa, Trim44, Map2k4, Wdpcp, Pdpk1, Capn7, Cdca4, Raf1, Map7d2, Mapre1, Cep85l, Col4a3,
Cemip2, Slc24a4, Steap3, Nmt2, Tsc2, Onecut2, Galnt13, Zbtb24, Set, Smndc1, Mtus2, Sec23ip, Gprin3, Pgbd5, Ttc17, Lpp, Spef2, C1ORF116, Cers6, Trpc5, Lcp1, Tox4, Ndnf, Ets1, Sorl1, Arhgap20,
Fam120a, Atp2c1, Tubgcp5, Phf20l1, Cnrip1, Pkdcc, Sh3bp4, Dok7, Sf1, Rbbp4, Kcnh1, Mgat3, Tmem68, Fnbp1l, Prkacb, Tbr1, Map4k3, Cd99l2, Prkci, Hipk1, Dsg1a, Ankrd29, Cacna1c, Efhc2, Plcl2,
Fry, Atp2b3, Tcea1, Bach2, Ppp4r4, Dlg5, Slain2, Mon2, Fignl1, Ranbp9, Crtc1, Wls, Cltc, Ube2g1, Kit, Nsun4, Atf1, Ppp3r1, Adam22, Mybl1, Ndrg1, Mfn2, Hs6st2, Siah3, Snapin,
Arl6ip5, Slc4a4, Ap1s3, Nipa1, Shisa9, Bag5, Gna14, Usp9x, Tbc1d14, Cntnap2, Rfk, Brd3, Smim12, Oaf, Nat8l, Reg4, Ldb3, Enpp1, Dtna, Wdr7, Vash1, Mpp7, Rps6kb1, Heatr6, Pms2,
Pak1, Asxl1, Zkscan4, Wipf3, Pde11a, Ghr, Btaf1, Pafah1b2, Ccser1, Fhl1, Exo1, Tubd1, Fzd5, Strip2, S1pr3, Maf, Jmy, Mpped2, Stat5a, Mn1, Mettl16, ZNF781, Tmem35b, Haus4, Larp4b,
Ccnl2, Mms22l, Serp1, Paip2b, Tardbp, Antxr2, Kcnma1, Pdzk1, Sybu, Rhbdd1, Cyb5d1, Asb4, Glo1, Bend2, Txndc5, Rrp15, Fbxo45, Wasf1, Runx1, Gtf3c1, Chtop, Spcs3, Sh2d7, St8sia1, Phf2,
Camta1, Steap4, Tshz2, Strbp, Cep44, Xpo4, Cfap77, Slc7a11, Ttbk1, Chic1, Pdcd10, Ccdc54, Stn1, Cdr2l, Adipor1, Gpr153, Tgif2lx1, Khdrbs2, Fancd2, Plxna4, Tax1bp3, Eloa, Znfx1, Dnah14, Zc3h11a,
Bpifa2, Smc1a, Zfp106, Foxn4, Kif21b, Lrrc57, Rbsn, Hes7, Cers1, Triqk, Akap13, Itgb8, Yes1, Ankrd34c, Zfand2b, Arid3b, Bhmt2, Cttn, Sema6d, Tgfbr3, Timm21, Ywhaz, Pogk, Galnt12, Tsc22d3,
Ssr3, Wdr38, Ireb2, Ctcf, Exd2, Tent4b, Cacnb4, Qtman, Fam135b, Mxd3, Pcdh17, Rtl4, Ankrd44, Diras2, Limd1, Gatad2b, Itga1, Bcl6b, Igsf3, Cacng7, Srgap1, Lims1, Ice2, Fam167a, Mapk1ip1l,
Synpo2l, Fgf11, Sel1l, Fkbp9, Foxp1, Wwp2, Prickle4, Klhl3, Dlg2, Mtmr10, Tox, Mccc2, Tlcd2, LINC00598, Pdzrn4, Cnr1, Mphosph8, Susd5, Hipk2, Rab27b, Acsl6, Maoa, E2f3, Ikbip, Usp51,
Syt2, Lrp10, Six4, Myef2, Vgll4, Treml4, Dcun1d4, Rab35, Exosc5, Glrx3, Kcna1, Galm, Pcdha11, Acvr2b, Gclm, Spns2, Icmt, Senp1, Aard, Tmem140, C11ORF87, Mmp24, Mob4, Irs1, Dusp22,
Atad2, Styx, DCDC1, Ints2, Eif5a2, Dtwd2, Rassf4, Ttc28, Cacul1, Ccn4, Tceanc2, Ift46, Mllt6, Klhl42, Iffo2, Tmem176b, Ptchd1, Pak2, Hapln1, Ddhd1, Il10, Ddit4, Tbc1d2b, Igfbp4, Crygb,
Metap2, Pja2, Nova1, Grm1, Nfib, DCAF16, Far1, Adprh, Zdhhc8, Ido1, Rsu1, Khnyn, Ccdc126, Gata5, Rev3l, Tmem182, Ywhab, Rbfox2, Tspan11, Tiam1, Stam, Cnnm1, Fktn, Uck2, Traf5,
Pgrmc1, Casp3, Reep3, Rgp1, Lpar1, Ssx2ip, Rpl3l, Prkch, Timp3, Ppp1r9a, Mapk9, Rnf44, Tmem132b, Sar1a, Grm4, Gpc6, Shank2, Prr11, Nusap1, Sidt1, Nav3, Syne4, Mtmr12, Crppa, Phf12,
Dcp2, Depdc7, Clcf1, Cldnd1, Msl1, Srfbp1, Adcy7, Inhbe, Inpp5a, Kcna6, Mkln1, Pcdha4, Tpp1, ZSCAN31, Slc6a9, Cdc40, Snx30, Hdhd5, Enkur, Kcnq3, Mpeg1, Bzw1, Pacrgl, Nsd2, Smcr8,
Tmco4, Fmr1, Cpt2, Plek, Mipol1, Txlng, Dpf3, Trhde, Wdfy1, Azi2, WASHC2A, Greb1, Atxn1, Crebzf, Ralgapb, Gabrg1, Nr2c2, Irgq, Tmem230, Tbx22, Eea1, Ankrd42, Kif1b, Purb, Rgs21,
Gm20552, Grb10, Tmcc1, Ndfip1, Lair1, Pex11b, Spata6, Tspan12, Lrrtm2, Gpsm2, Dact1, Nbas, Ubash3b, Mga, Rnps1, Btbd9, Rab3gap2, Cops8, Ypel5, Tmem242, Dgcr8, Sync, Ece1, Arl1, Brwd1,
Cdh2, Synpo2, Ube2k, Atpaf1, ZNF606, Slc52a3, Gdf9, Xylt1, Stkld1, Becn1, Pdk1, Rasal2, Smoc1, Mvb12b, Rps6ka5, Pura, Caprin1, B3glct, Rala, Mkx, Gfpt1, Snx29, Vps45, Dcaf17, Gabrb2,
Agpat4, Atp1a1, Bicdl1, Pi16, Mia3, Frem1, Krtap1-5, Pkn2, Mr1, Htatip2, Hsd3b2, Carhsp1, Terf2ip, Agfg1, Irf2, Zfp592, Ccnd2, Fgfrl1, Cd44, Esco2, Slc3a1, Clybl, Ppm1k, Ap4e1, Mysm1,
Irf6, Bean1, Ndst3, Chrna6, Mapk1, Erbin, Bmx, Strn, Cdk19, Kcnmb2, Xpnpep3, Nfyb, Lpgat1, Zbtb10, Cux1, Bnc2, Patl1, Arl4c, Baz1b, Dzip3, Hmgcs1, Art1, Jade1, Dach1, Mtfmt,
Isca2, Fam234b, Pdgfrb, Nptxr, Tedc1, C7ORF49, C7ORF25, Mtdh, Fbxo48, Lrrn1, E2f2, Golga1, Wdr72, Myo5b, Ark2c, Nhs, Dap, Arhgef39, Atf7, Stap1, Nap1l5, Neb, Rab43, Rfc1, Zbtb8b,
Naa38, Slc6a8, Zfpm2, Piezo2, Ino80d, Ntn1, Mchr1, Crem, Arid1a, Eri1, Dnmt3b, Hs2st1, Tex14, KIAA0754, Gosr2, Kif16b, Dgkg, Slc39a11, Arhgap1, Zfand5, Shox2, Taf5l, Dock9, Prdm1, H3f3a,
Atp1b1, Gpam, Bcas2, Prrc2b, Plagl2, Shprh, Pi15, Nexmif, Sacm1l, Abca4, Ccdc174, D130043K22Rik, Slamf1, Arrdc3, St6galnac3, Slc25a16, Cldn18, Rasl10b, Spred2, Tchh, Lss, Pln, Ythdf3, C21ORF91, Gal3st3,
Eepd1, Syt11, Socs2, Lfng, Arhgap32, Zbtb34, Mbd4, Dclk1, Ddx60, C16ORF72, Proser2, Gpt2, Lmbr1, Sp4, Abtb3, Tcf12, Arnt, Stac, Fam124a, Plscr4, Actl7a, Wdfy3, Slc12a1, Donson, Ankrd52,
Otogl, Pcdha1, Abcc9, Kif6, Setbp1, Lrrc19, Hemk1, Ffar4, Zbtb39, Rbm24, Lmo4, Ankrd10, Itprip, Bloc1s5, Vamp3, Igf2bp3, Prnd, Mtpn, Tlcd3a, Gpatch2, Pik3r1, Adgrd1, Ric1, Usp12, Osbp,
Pals1, Bclaf3, Hnrnpa0, Fam221a, Kif19a, Midn, Cdv3, Csrnp2, Rgl1, Crtc3, Cfap44, Gnb1, Neurl1a, Ccng2, Thnsl1, Zcchc24, Esrp1, Pcdha2, Igf1r
